Regulator: PGR (progesterone receptor)
Organism: Homo sapiens
Source: RegNetwork

Targets (89):
ABCG2, ALB, APEX2, ATP1B1, BAG1, BATF3, BCAS2, BCL2, BCL2L1, CCNA2, CCND1, CGA, CHGA, CSNK2A1, CUEDC2, CYP19A1, DDX54, DUSP1, E2F1, EGF, EGFR, ERBB2, ESR1, FKBP5, FOXP3,
HLTF, HMGB2, HSD17B2, IFNB1, IGFBP1, IHH, IL10, IRS2, ITGA6, JDP2, JUN, KLF9, KLK3, KLK4, LOC285847, MAPK10, MAPK11, MAPK12, MAPK13, MAPK14, MAPK8, MAPK9, MYB, MYC, NCOA1,
NCOA3, NOL3, OAT, OVGP1, PAEP, PFKFB3, PGR, PIAS1, PIAS3, PIK3CA, PIK3CB, PIK3CD, PIK3CG, PIK3R1, PIK3R2, PIK3R3, PIK3R5, PLD1, POU2F1, PRMT2, PTGS2, RBM23, RBM39, RELA, REN,
RLN1, RLN2, SCGB1A1, SNW1, SORBS1, SRC, TGFA, TRIM24, UBE3A, UBR5, VEGFA, XRCC6, YWHAQ, ZBTB17
